Erythroblasts in Pancreas
Homo sapiens, Enrichr library Descartes Cell Types and Tissue 2021

Set type: marker genes of a cell type
Resource: https://descartes.brotmanbaty.org/bbi/human-gene-expression-during-development/

Genes (140):
- ACSL6 (acyl-CoA synthetase long chain family member 6)
- IL40 (interleukin 40)
- MYL4 (myosin light chain 4)
- IFIT1B (interferon induced protein with tetratricopeptide repeats 1B)
- TFRC (transferrin receptor)
- RIPOR3 (RIPOR family member 3)
- ESPN (espin)
- SNX22 (sorting nexin 22)
- SLC38A5 (solute carrier family 38 member 5)
- KRT1 (keratin 1)
- H3C3 (H3 clustered histone 3)
- XK (X-linked Kx blood group antigen, Kell and VPS13A binding protein)
- H2AC14 (H2A clustered histone 14)
- UBE2O (ubiquitin conjugating enzyme E2 O)
- UBAC1 (UBA domain containing 1)
- HBZP1 (hemoglobin subunit zeta pseudogene 1)
- CDC27 (cell division cycle 27)
- SPTA1 (spectrin alpha, erythrocytic 1)
- H2BC14 (H2B clustered histone 14)
- SCARNA22 (small Cajal body-specific RNA 22)
- VCF1 (VCP nuclear cofactor family member 1)
- ERMAP (erythroblast membrane associated protein (Scianna blood group))
- DCAF12 (DDB1 and CUL4 associated factor 12)
- C9orf40 (chromosome 9 open reading frame 40)
- NATD1 (N-acetyltransferase domain containing 1)
- CYP8B1 (cytochrome P450 family 8 subfamily B member 1)
- TFDP1 (transcription factor Dp-1)
- ANK1 (ankyrin 1)
- CTSE (cathepsin E)
- GFI1B (growth factor independent 1B transcriptional repressor)
- AHSP (alpha hemoglobin stabilizing protein)
- TSPAN32 (tetraspanin 32)
- UROS (uroporphyrinogen III synthase)
- E2F2 (E2F transcription factor 2)
- HBBP1 (hemoglobin subunit beta pseudogene 1)
- SLC22A4 (solute carrier family 22 member 4)
- BPGM (bisphosphoglycerate mutase)
- TSPO2 (translocator protein 2)
- RRM2 (ribonucleotide reductase regulatory subunit M2)
- EPB42 (erythrocyte membrane protein band 4.2)
- GMPR (guanosine monophosphate reductase)
- TDH (L-threonine dehydrogenase (pseudogene))
- YOD1 (YOD1 deubiquitinase)
- PLEK2 (pleckstrin 2)
- UROD (uroporphyrinogen decarboxylase)
- HBE1 (hemoglobin subunit epsilon 1)
- H2AC17 (H2A clustered histone 17)
- MIR144 (microRNA 144)
- ART4 (ADP-ribosyltransferase 4 (inactive) (Dombrock blood group))
- FLACC1 (flagellum associated containing coiled-coil domains 1)
- ABCB10 (ATP binding cassette subfamily B member 10)
- PIP5K1B (phosphatidylinositol-4-phosphate 5-kinase type 1 beta)
- PRDX2 (peroxiredoxin 2)
- TRIM10 (tripartite motif containing 10)
- FAM117A (family with sequence similarity 117 member A)
- CPOX (coproporphyrinogen oxidase)
- SLC4A1 (solute carrier family 4 member 1 (Diego blood group))
- FECH (ferrochelatase)
- GATA1 (GATA binding protein 1)
- STAM (signal transducing adaptor molecule)
- SEC14L4 (SEC14 like lipid binding 4)
- SLC25A37 (solute carrier family 25 member 37)
- KEL (Kell metallo-endopeptidase (Kell blood group))
- EIF2AK1 (eukaryotic translation initiation factor 2 alpha kinase 1)
- SLC25A21 (solute carrier family 25 member 21)
- UCA1 (urothelial cancer associated 1)
- ALAS2 (5'-aminolevulinate synthase 2)
- GCLC (glutamate-cysteine ligase catalytic subunit)
- HBB (hemoglobin subunit beta)
- SLC2A1 (solute carrier family 2 member 1)
- HBZ (hemoglobin subunit zeta)
- HBA2 (hemoglobin subunit alpha 2)
- MFSD2B (MFSD2 lysolipid transporter B, sphingolipid)
- TF (transferrin)
- GALNT5 (polypeptide N-acetylgalactosaminyltransferase 5)
- XPO7 (exportin 7)
- PKLR (pyruvate kinase L/R)
- Y RNA
- ALAD (aminolevulinate dehydratase)
- GYPE (glycophorin E (MNS blood group))
- CCNE1 (cyclin E1)
- TFR2 (transferrin receptor 2)
- SNCA (synuclein alpha)
- SLC25A39 (solute carrier family 25 member 39)
- HMMR (hyaluronan mediated motility receptor)
- CDC25A (cell division cycle 25A)
- TANGO2 (transport and golgi organization 2 homolog)
- H2AC16 (H2A clustered histone 16)
- GYPA (glycophorin A (MNS blood group))
- STEAP3 (STEAP3 metalloreductase)
- SMIM1 (small integral membrane protein 1 (Vel blood group))
- MAP2K3 (mitogen-activated protein kinase kinase 3)
- SLFN14 (schlafen family member 14)
- OR2W3 (olfactory receptor family 2 subfamily W member 3)
- NFE2 (nuclear factor, erythroid 2)
- ABCB6 (ATP binding cassette subfamily B member 6 (LAN blood group))
- PAQR9 (progestin and adipoQ receptor family member 9)
- RGS6 (regulator of G protein signaling 6)
- TAL1 (TAL bHLH transcription factor 1, erythroid differentiation factor)
- HBQ1 (hemoglobin subunit theta 1)
- ANKRD9 (ankyrin repeat domain 9)
- RHD (Rh blood group D antigen)
- KLF1 (KLF transcription factor 1)
- GLRX5 (glutaredoxin 5)
- MYO18B (myosin XVIIIB)
- HBG2 (hemoglobin subunit gamma 2)
- TLCD4 (TLC domain containing 4)
- BTNL10P (butyrophilin like 10, pseudogene)
- TRIM58 (tripartite motif containing 58)
- TMCC2 (transmembrane and coiled-coil domain family 2)
- CYP4A22-AS1 (CYP4A22 antisense RNA 1)
- RHAG (Rh associated glycoprotein)
- SLC14A1 (solute carrier family 14 member 1 (Kidd blood group))
- EIF5AP2 (eukaryotic translation initiation factor 5A pseudogene 2)
- GYPB (glycophorin B (MNS blood group))
- BLVRB (biliverdin reductase B)
- SPTB (spectrin beta, erythrocytic)
- HMGN1P8 (high mobility group nucleosome binding domain 1 pseudogene 8)
- ICAM4 (intercellular adhesion molecule 4 (Landsteiner-Wiener blood group))
- HBA1 (hemoglobin subunit alpha 1)
- STYK1 (STY kinase 1)
- EPOR (erythropoietin receptor)
- OSBP2 (oxysterol binding protein 2)
- RFESD (Rieske Fe-S domain containing)
- CAT (catalase)
- RNF224 (ring finger protein 224)
- HBG1 (hemoglobin subunit gamma 1)
- ANKLE1 (ankyrin repeat and LEM domain containing 1)
- HEMGN (hemogen)
- HBM (hemoglobin subunit mu)
- SNORD3A (small nucleolar RNA, C/D box 3A)
- ABCC13 (ATP binding cassette subfamily C member 13 (pseudogene))
- RHCE (Rh blood group CcEe antigens)
- TRAK2 (trafficking kinesin protein 2)
- SLC22A16 (solute carrier family 22 member 16)
- GKN2 (gastrokine 2)
- RPL21P39 (ribosomal protein L21 pseudogene 39)
- YPEL4 (yippee like 4)
- HMBS (hydroxymethylbilane synthase)
- PHOSPHO1 (phosphoethanolamine/phosphocholine phosphatase 1)
